Organism: Danio rerio
Source: FishEnrichr library Phenotype GeneRIF Predicted zscore
Set type: genes predicted for the term from their co-expression with genes already linked to it

Genes (87):
ackr3b, acvrl1, adgra2, ahr2, amotl2a, aqp1a.1, aqp8a.1, atoh8, cav1, ccdc80, ccn2a, cdh5, cnn2, creb3l2, crip2, cyp1c1, cyp26b1, dhh, dlc, dll4, dusp6, dysf, ednraa, egfl7, egr1,
ehd1b, epas1b, esama, etsrp, fhl1b, flt1, flt4, fosl2, foxc1a, foxc1b, frem1b, gas6, gja1b, gna12a, heg1, hey2, hspa12b, igf2b, il6st, jdp2b, kdr, kdrl, klf6a, loxl3b, ltbp3,
macf1a, mafba, mcamb, mdka, meis1b, mmp14b, mmp2, msna, mvp, myh11a, myo1cb, notch1b, nrarpa, pdgfrb, plod1a, prkar1aa, rhoua, sele, shhb, slc3a2a, smad1, socs3a, sox18, sparc, spry4,
stab2, tek, tgfb3, tie1, timp2a, tmem88a, tnfrsf1a, trpv4, urp1, yap1, zeb1b, zeb2a

Gene list: posterior cardinal vein
